Organism: Homo sapiens
Source: DisGeNET, all sources
Class: Sign or Symptom

Score 0.1 to 0.3 (99):
CACNA1A COCH SLC26A4 STRC SLC25A4 FAS ATP1A2 B2M CCND1 BRAF C4A CACNB4 CALM1 CALM2 CALM3 CASQ2 CKMT1B CLCN1 CLCNKB CCR1 COL3A1 NKX2-5 CTNNB1 DBH EGF
EPOR FOXI1 FLI1 GATA2 GCDH GLA GYG1 HFE HLA-B IL10 IL12A JAK2 JUP KCNA1 KCNJ10 MEFV MEN1 MPL MVK MYD88 MYL2 MYO7A NAGA NF2 NPM1
NUMA1 PDGFB PML PRKAR1A RARA RYR2 SCN1B SCN2A SCN5A SLC1A3 SLC12A3 SPG7 STAT3 STAT4 STAT5B THPO TLR4 TNFRSF1A VHL ZBTB16 KLRC4 CACNA1G AIP TMEM94 SH2B3
TRDN NOP56 AFG3L2 DKK1 PTPN22 TPK1 STRN4 ERAP1 ADA2 TET2 TRPM4 CNNM2 BCOR CDH23 NABP1 FKRP TBL1XR1 FIP1L1 TUBB6 IL23R TECRL UBAC2 IRF2BP2 IL12A-AS1

Score below 0.1, mostly text-mined (74):
- CYP2D6 (cytochrome P450 family 2 subfamily D member 6 (gene/pseudogene))
- ABCB1 (ATP binding cassette subfamily B member 1)
- S100B (S100 calcium binding protein B)
- ACHE (acetylcholinesterase (Yt blood group))
- ACR (acrosin)
- ADCY5 (adenylate cyclase 5)
- ADRA1A (adrenoceptor alpha 1A)
- ADRB1 (adrenoceptor beta 1)
- ADRB2 (adrenoceptor beta 2)
- APOE (apolipoprotein E)
- AVP (arginine vasopressin)
- CAD (carbamoyl-phosphate synthetase 2, aspartate transcarbamylase, and dihydroorotase)
- CASP9 (caspase 9)
- FLVCR2 (FLVCR choline and putative heme transporter 2)
- CHRNA3 (cholinergic receptor nicotinic alpha 3 subunit)
- CHRNA4 (cholinergic receptor nicotinic alpha 4 subunit)
- CHRNA7 (cholinergic receptor nicotinic alpha 7 subunit)
- CHRNB2 (cholinergic receptor nicotinic beta 2 subunit)
- CHRNB3 (cholinergic receptor nicotinic beta 3 subunit)
- CHRNB4 (cholinergic receptor nicotinic beta 4 subunit)
- COMT (catechol-O-methyltransferase)
- CRY1 (cryptochrome circadian regulator 1)
- CUX1 (cut like homeobox 1)
- CYP3A5 (cytochrome P450 family 3 subfamily A member 5)
- DPP4 (dipeptidyl peptidase 4)
- DSPP (dentin sialophosphoprotein)
- ERF (ETS2 repressor factor)
- FES (FES proto-oncogene, tyrosine kinase)
- GCG (glucagon)
- GFAP (glial fibrillary acidic protein)
- GFER (growth factor, augmenter of liver regeneration)
- GJA1 (gap junction protein alpha 1)
- GJB2 (gap junction protein beta 2)
- GLP1R (glucagon like peptide 1 receptor)
- GRM5 (glutamate metabotropic receptor 5)
- HINT1 (histidine triad nucleotide binding protein 1)
- IFNA1 (interferon alpha 1)
- IFNA13 (interferon alpha 13)
- IGF1 (insulin like growth factor 1)
- IL1B (interleukin 1 beta)
- ITGB3 (integrin subunit beta 3)
- KCNJ13 (potassium inwardly rectifying channel subfamily J member 13)
- MME (membrane metalloendopeptidase)
- NPY (neuropeptide Y)
- NPPA (natriuretic peptide A)
- NT5E (5'-nucleotidase ecto)
- NTRK1 (neurotrophic receptor tyrosine kinase 1)
- OPRM1 (opioid receptor mu 1)
- PAEP (progestagen associated endometrial protein)
- PFN2 (profilin 2)
- PGR (progesterone receptor)
- S100A1 (S100 calcium binding protein A1)
- CCL2 (C-C motif chemokine ligand 2)
- SGSH (N-sulfoglucosamine sulfohydrolase)
- SHBG (sex hormone binding globulin)
- SRY (sex determining region Y)
- TAC1 (tachykinin precursor 1)
- TPM3 (tropomyosin 3)
- PER2 (period circadian regulator 2)
- CHRNA6 (cholinergic receptor nicotinic alpha 6 subunit)
- SELENBP1 (selenium binding protein 1)
- SPAG9 (sperm associated antigen 9)
- LGI1 (leucine rich glioma inactivated 1)
- ASIC3 (acid sensing ion channel subunit 3)
- TES (testin LIM domain protein)
- CCHCR1 (coiled-coil alpha-helical rod protein 1)
- HRH4 (histamine receptor H4)
- EHMT1 (euchromatic histone lysine methyltransferase 1)
- PANK2 (pantothenate kinase 2)
- SPRTN (SprT-like N-terminal domain)
- PRIMA1 (proline rich membrane anchor 1)
- COPD (Pulmonary disease, chronic obstructive, severe early-onset)
- GRXCR1 (glutaredoxin and cysteine rich domain containing 1)
- ZGLP1 (zinc finger GATA like protein 1)

Disease: Vertigo
UMLS: C0042571
